CXXC1 (CXXC finger protein 1)
Homo sapiens, ChEA3 tissue library, urinary

Content: genes co-expressed with the factor in samples of this tissue

Co-expressed genes (300):
MBD1 ZBTB17 FIZ1 CCDC61 SPSB3 XAB2 RHOT2 USF2 STARD3 ZNF76 RAB11B TAF1C PCIF1 ZNF513 RAB40C USP20 TSC22D4 PPP1R12C PTPN23 FBRSL1 TMEM94 ATN1 SPPL2B TYK2 HMG20B
RFX1 MLLT1 GRK2 INTS15 LRCH4 KAT5 RFNG RUSF1 WDR6 MIGA2 ARAF SCYL1 UCKL1 YJU2B CIC ULK1 EGLN2 FZR1 ACTR1B GIGYF1 RING1 MUS81 TMEM259 LDB1 CTDSP1
TCEA2 PCGF2 INPPL1 RABEP2 ENKD1 ATP13A1 ZNF865 MBD6 REXO1 RALBP1 ZNF579 SGSM3 CRTC1 HIP1R OTUD5 ACADVL MAP2K7 CLASRP KAT2A DTX3 ATG4B TLE5 ISYNA1 PTMS HEXD
CSNK1G2 TAF6L MED25 SH3GLB2 AUP1 COQ8B ERF ZNF467 PPY2P TMEM222 GRB7 ELL PHF1 RXRB RHPN1 SNRNP70 DXO SDF4 SPOUT1 NPEPL1 ABHD17A YIPF2 SH2B1 RNF31 ZNF316
MXD4 CAPN10 IRF3 ZNF653 FAM89B PCSK4 ZNF580 AIP CASKIN2 OBSL1 RGL2 ATF6B CLCN7 PEX6 BTBD2 ZFPM1 SHARPIN SSBP4 USP19 PTOV1 DVL3 TESK1 ZFYVE27 TAFAZZIN FOXN4
DYRK1B UBXN6 PIGQ PPP6R2 PCED1A SIN3B SART1 TRAPPC14 MEPCE PRPF40B ZDHHC1 MLLT6 ARRDC1 AXIN1 SRF SDR39U1 PGAP3 ZMIZ2 PIP5K1C CORO1B ZNF358 WBP1 CRIP2 BRAT1 CTDP1
SYVN1 VPS28 LLGL2 ZFYVE19 MED16 TRIR DHX38 GNB2 UBALD2 ZNF446 RASSF7 PHRF1 SLC27A3 NDUFV1 LZTR1 MOB2 EBF4 HSPBP1 SUPT5H FASTK DVL1 PSD2 PLD3 CCAR2 VPS37D
NOXA1 SELENOO RCE1 SAMD1 ACAP3 FAM53B PNPLA6 GDI1 NYAP1 PALM3 MAFK FAM193B ROGDI PPP1R3F ATP6AP1 PACS2 GTPBP6 ARHGEF1 MPND YIPF3 CRTC2 SLC29A2 PIAS4 ANO8 CENPT
ABCA2 DAB2IP DCAF15 PNKP IRF2BP1 CTSF CAMSAP3 ZBTB7A SCRIB TPRN TUT1 AHDC1 E4F1 LTBP3 WASHC1 DRC4 FKBP8 PAK4 GIT1 LEMD2 ZDHHC8 TBKBP1 NECTIN2 RP1-127L4.10 VPS37C
PLA2G6 RNF44 ATP6V0C UBALD1 SLC22A17 MAMDC4 ZFTRAF1 RECQL5 GET4 INO80E CDK9 ZNF787 UBTF SIX5 ARHGAP39 ZNF775 GNA11 PRELID3BP1 WIZ CPSF1 CPTP HDAC5 WASH7P GPR108 MIIP
MIB2 ATG4D RTL8C RALY CCDC102A RGL3 STX10 ZSCAN18 TCF3 SYMPK CDIPT CCDC106 PITPNM1 SAP25 NCOR2 MAP3K10 SUGP1 NAXD NR2F6 TADA3 UBXN11 TEPSIN MAF1 ZNF428 INO80B
NAPA CDC37 INAFM1 PRXL2B REPIN1 LYPLA2 NISCH AKAP8L RBM10 LCN12 VEGFB COASY SRRT PAX2 ELFN1 MAPKAPK2 CEP131 CNPY3 AKAP17A PSKH1 TMEM240 PEX14 BAP1 DENND4B LMF2
